GO term: mitotic sister chromatid cohesion
Species: Nakaseomyces glabratus CBS 138
Database: Gene Ontology annotations
Description: The cell cycle process in which the sister chromatids of a replicated chromosome are joined along the entire length of the chromosome, from their formation in S phase through metaphase during a mitotic cell cycle. This cohesion cycle is critical for high fidelity chromosome transmission.
Identifier: GO:0007064
Parent terms: is a sister chromatid cohesion
Aspect: biological process
Evidence codes: IEA electronic annotation

Genes annotated directly (2):
- CAGL0F05797g: acts upstream of or within, IEA
- STH1 (RSC chromatin remodeling complex ATPase subunit STH1): acts upstream of or within, IEA
